Organism: Saccharomyces cerevisiae S288C
Source: Alliance of Genome Resources disease annotations
Evidence codes: IEA electronic annotation

Associated genes (1):
- STE6 (ATP-binding cassette a-factor transporter STE6): marker via orthology, IEA based on ABCB1 (Hsa)

Disease: familial temporal lobe epilepsy 3
A temporal lobe epilepsy characterized by simple or complex partial seizures often accompanied by intense feelings of deja or altered awareness and that has material basis in variation in the chromosome region 4q13.2-q21.3.
Identifier: DOID:0060750
Synonyms: epilepsy, familial mesial temporal lobe; ETL3; FMTLE
Parent terms: is a autosomal dominant disease; is a temporal lobe epilepsy; is a Drug Resistant Epilepsy
